Organism: Dictyostelium discoideum
Source: Gene Ontology annotations
Aspect: biological process
Evidence codes: IMP mutant phenotype

Genes annotated directly (2):
- cbpC (calcium-binding protein): acts upstream of or within, IMP (part of DDANAT:0000008) PMID:15843041
- talB (hypothetical protein): acts upstream of or within, IMP (part of DDANAT:0000008) PMID:15141168

Further genes annotated to more specific terms (205):
act4, DG1091, hspA, DDB_G0270932, zizB, mhkA, carA-2, psrA, DDB_G0267588, myoD, act8, gefL, gacH, amiB, DDB_G0283983, arpB, proC, DDB_G0271086, lvsE, pdkA, adprt1A, lst8, abcB7, gxcT, grlE,
myoE, DDB_G0292988, gxcA, nae1, rapA, yakA, tsuA, stlA, DDB_G0287769, racB, abpC, mekA, DDB_G0288977, phlp1, DDB_G0284171, erkA, mgp1, plaA, DDB_G0291009, DDB_G0282119, pkbA, gnrA, mpl1, limD1, act10,
ampA, migA, gpgA, carC, DDB_G0275303, cln5, aprA, midA, gapA, frmA, DDB_G0281803, DAip1, DDB_G0287823, pdeD, myoA, fip-2, act16, rasD, dhkI-1, myoB, pten, dimA, DG1105, limE, elmoE,
pkaC, culA, ctxA, DDB_G0270774, DDB_G0272486, atg1, DDB_G0272811, vasP, srfA, DDB_G0271676, act11, alyL, gefM, pakD, rasG, act12, act19, fttB, mgp2, pakC, DDB_G0281669, gefH, gtaC, pikA, lrrA,
myoK, mip1-1, krsB, eppA, abiA, abcB1, shkA, grlL, DDB_G0281639, erkB, racE, gpaA, DDB_G0292036, act7, rac1B, atg9, spkA-2, pakA, DDB_G0271812, act13, secG, pkgB, myoF, rgaA, sglA,
gpaD, DDB_G0293544, DDB_G0278215, gcA, act20, spkA-1, DDB_G0276969, mhcA, piaA, limB, act5, pikB, hd, act21, DDB_G0293044, gpaE, pikD, iplA, DDB_G0279575, gpbA, Dd5P2, DDB_G0272368, mip1-2, myoG, nhe1,
ctxB, act2, napA, DDB_G0287875, act15, gskA, gpaF, act1, scrA, Dd5P3, sdhA, DDB_G0274695, snfA, gpaB, yelA, forF, DDB_G0293012, vilA, roco4, fip-1, nfaA, wipA, Dd5P1, DDB_G0274743, act6,
act9, DDB_G0272038, DDB_G0282055, paxB, abcE1, dagA, pldB, phg2, DDB_G0284065, mhkC, DDB_G0279573, carA-1, sgcA, mgp3, smkA, cpnA, racC, DDB_G0294557, DDB_G0292622, pdkB, DDB_G0271806, rasC, pakE, DDB_G0285927, gacG,
DDB_G0293176, gefA, DDB_G0267602, gefE, act14

GO term: locomotion
Self-propelled movement of a cell or organism from one location to another.
Identifier: GO:0040011
Parent terms: is a biological_process
Child terms with annotated genes: directional locomotion (2); taxis (203)
